IGG N-GLYCOSYLATION PHENOTYPES (MULTIVARIATE ANALYSIS)
Homo sapiens, Enrichr library GWAS Catalog 2025

Set type: genes mapped to variants associated with a trait
Resource: https://www.ebi.ac.uk/gwas

Genes (23):
ABCF2 B4GALT1 CEP131 CHCHD10 CHST2 DERL3 FUT6 FUT8 HIVEP2 IGH IKZF1 MGAT3 OVOL1 RUNX1 SLC38A10 SLC9A9 SMARCB1 ST6GAL1 SYNGR1 TAB1 TEPSIN TMEM121 VPREB3
